Organism: Gallus gallus
Source: Gene Ontology annotations
Aspect: biological process
Evidence codes: IEA electronic annotation; ISS sequence or structural similarity

Genes annotated directly (4):
- FBF1 (Fas binding factor 1): involved in, IEA; ISS
- FERMT1 (fermitin family member 1): involved in, IEA
- FRMD4A (FERM domain containing 4A): involved in, IEA
- FRMD4B (FERM domain containing 4B): involved in, IEA

Further genes annotated to more specific terms (6):
- CDC42 (cell division cycle 42)
- MSN (moesin)
- MYO9A (myosin IXA)
- OPHN1 (oligophrenin 1)
- SH3BP1 (SH3 domain binding protein 1)
- SLC9A3R1 (SLC9A3 regulator 1)

GO term: establishment of epithelial cell polarity
The specification and formation of anisotropic intracellular organization of an epithelial cell.
Identifier: GO:0090162
Parent terms: is a establishment of cell polarity
Child terms with annotated genes: establishment of epithelial cell apical/basal polarity (6)
